BFAR
Homo sapiens, miEAA, miRTarBase mature

microRNAs (16):
hsa-miR-323a-5p, hsa-miR-7158-3p, hsa-miR-1293, hsa-miR-5587-5p, hsa-miR-29c-3p, hsa-miR-4635, hsa-miR-16-5p, hsa-miR-6823-5p, hsa-miR-6801-5p, hsa-miR-92a-3p, hsa-miR-4483, hsa-miR-203b-3p, hsa-miR-4680-5p, hsa-miR-34a-5p, hsa-miR-103a-3p, hsa-miR-98-5p
